Organism: Saccharomyces cerevisiae S288C
Source: Alliance of Genome Resources disease annotations
Evidence codes: IEA electronic annotation

Associated genes (1):
- PRO3 (pyrroline-5-carboxylate reductase): implicated via orthology, IEA based on PYCR2 (Hsa)

Disease: hypomyelinating leukodystrophy 10
A hypomyelinating leukodystrophy characterized by autosomal recessive inheritance of progressive postnatal microcephaly, severely delayed psychomotor development and hypomyelination that has material basis in homozygous mutation in the PYCR2 gene on chromosome 1q42.
Identifier: DOID:0060788
Synonyms: HLD10
Parent terms: is a autosomal recessive disease; is a hypomyelinating leukodystrophy
